regulation of natural killer cell proliferation
Mus musculus, miEAA, miRPathDB GO Biological process mature

microRNAs (6):
- mmu-miR-378a-3p
- mmu-miR-509-5p
- mmu-miR-148a-3p
- mmu-miR-148b-3p
- mmu-miR-152-3p
- mmu-miR-1960
